Disease: hypothyroidism, congenital, nongoitrous, 9
Species: Homo sapiens
Database: GenCC gene-disease validity submissions
Identifier: MONDO:0026732

Genes (1):
- IRS4 (insulin receptor substrate 4): limited (x-linked, Ambry Genetics); strong (x-linked, Labcorp Genetics (formerly Invitae)) PMID:30061370; strong (x-linked, PanelApp Australia) PMID:30061370
